# regulation of cardiac muscle hypertrophy

Organism: Danio rerio
Source: Gene Ontology annotations
Aspect: biological process
Evidence codes: IBA biological aspect of ancestor; IMP mutant phenotype

Any process that modulates the rate, frequency or extent of the enlargement or overgrowth of all or part of the heart due to an increase in size (not length) of individual cardiac muscle fibers, without cell division.

Genes annotated directly (3):
- hhatla (hedgehog acyltransferase like, a): acts upstream of or within, IMP PMID:33052609
- lmcd1 (LIM and cysteine rich domains 1): involved in, IBA
- myh7l (myosin heavy chain 7-like): acts upstream of or within, IMP PMID:34935644

Further genes annotated to more specific terms (1):
- mtpn (myotrophin)

Identifier: GO:0010611
Parent terms: is a regulation of muscle hypertrophy; is a regulation of muscle adaptation
Regulates: regulates cardiac muscle hypertrophy
Child terms with annotated genes: positive regulation of cardiac muscle hypertrophy (1)
